# nuclear-transcribed mRNA catabolic process, 3'-5' exonucleolytic nonsense-mediated decay (GO:0070478)

Organism: Homo sapiens
Source: miEAA, GO Annotations indirect mature

microRNAs (2):
- hsa-let-7e-5p
- hsa-miR-222-3p
